Curated Gene Ontology annotations of one organism
Evidence codes: EXP inferred from experiment; IDA direct assay; ISS sequence or structural similarity

2',3'-cyclic GMP-AMP synthase activity (molecular function, GO:0061501)
- cGLR (Cyclic GMP-AMP synthase-like receptor): enables, IDA PMID:37379839

cis-stilbene-oxide hydrolase activity (molecular function, GO:0033961)
- EH2 (Juvenile hormone epoxide hydrolase 2): enables, ISS
- EH1 (Juvenile hormone epoxide hydrolase 1): enables, EXP PMID:12125060

cytochrome-c oxidase activity (molecular function, GO:0004129)
- COII (Cytochrome c oxidase subunit 2): enables, ISS

endoplasmic reticulum membrane (cellular component, GO:0005789)
- EH2: located in, ISS
- EH1: located in, ISS

mitochondrial inner membrane (cellular component, GO:0005743)
- COII: located in, ISS

Organism: Ctenocephalides felis
